Gene list: smarcb1
Organism: Homo sapiens
Source: Harmonizome dataset GeneRIF Biological Term Annotations
Set type: biological term
Association: gene-biological term associations from literature-supported statements describing functions of genes
Measurement: association by literature curation
SWI/SNF related, matrix associated, actin dependent regulator of chromatin, subfamily b, member 1. The protein encoded by this gene is part of a complex that relieves repressive chromatin structures, allowing the transcriptional machinery to access its targets more effectively. The encoded nuclear protein may also bind to and enhance the DNA joining activity of HIV-1 integrase. This gene has been found to be a tumor suppressor, and mutations in it have been associated with malignant rhabdoid tumors. Two transcript variants encoding different isoforms have been found for this gene. [provided by RefSeq, Jul 2008] (NCBI Entrez Gene Database, 6598)

Genes (11):
- CHEK2 (checkpoint kinase 2)
- EWSR1 (EWS RNA binding protein 1)
- SMARCA4 (SWI/SNF related BAF chromatin remodeling complex subunit ATPase 4)
- PARP1 (poly(ADP-ribose) polymerase 1)
- ARID1B (AT-rich interaction domain 1B)
- MIR193A (microRNA 193a)
- NF2 (NF2, moesin-ezrin-radixin like (MERLIN) tumor suppressor)
- SMARCB1 (SWI/SNF related BAF chromatin remodeling complex subunit B1)
- CDKN1C (cyclin dependent kinase inhibitor 1C)
- CNTNAP2 (contactin associated protein 2)
- TCL1A (TCL1 family AKT coactivator A)
